Relations of Homo sapiens YWHAE in curated interaction databases, through Pathway Commons (part 2 of 2)

YWHAE interacts with MLF1 (IntAct) [PMID 22151054]; MLX (BioGRID) [PMID 35271311]; MLXIP (IntAct/BioGRID) [PMID 35271311, 36931259]; MMP1 (BIND) [PMID 15494311]; MMP20 (BioGRID) [PMID 31536960]; MOB2 (IntAct/BioGRID) [PMID 36931259]; MOB3C (BioGRID) [PMID 37536630]; MORC3 (IntAct/BioGRID) [PMID 36931259]; MPHOSPH9 (IntAct/BioGRID) [PMID 35271311, 36931259]; MPRIP (IntAct/BioGRID) [PMID 35271311, 36931259]; MRPL23 (BIND) [PMID 15494311]; MS4A1 (BioGRID) [PMID 35271311]; MSL2 (IntAct/BioGRID) [PMID 20936779]; MST1R (BioGRID/HPRD) [PMID 12919677, 14505491]; MSX2 (BioGRID) [PMID 35356984]; MT-CO2 (IntAct/BioGRID) [PMID 20936779]; MTA2 (BioGRID) [PMID 23472066]; MTBP (BioGRID) [PMID 35271311]; MTCL2 (IntAct/BioGRID) [PMID 35271311, 36931259]; MTFR1L (BioGRID) [PMID 35271311]; MTMR12 (IntAct/BioGRID) [PMID 36931259]; MTMR2 (BioGRID) [PMID 35271311]; MTMR3 (BioGRID) [PMID 35271311]; MTMR4 (IntAct/BioGRID) [PMID 28675297, 36931259]; MTOR (IntAct/BioGRID) [PMID 35271311, 36931259].
YWHAE interacts with MTREX (IntAct/BioGRID) [PMID 36931259]; MUSK (IntAct) [PMID 36931259]; MYC (IntAct/BioGRID) [PMID 17314511, 29467282, 35013218]; MYCBP (IntAct/BioGRID) [PMID 36931259]; MYCBP2 (IntAct/BioGRID) [PMID 35271311, 36931259]; MYCN (BioGRID) [PMID 35013218]; MYH10 (IntAct/BioGRID) [PMID 20936779]; MYH11 (IntAct/BioGRID) [PMID 26496610]; MYLK2 (IntAct) [PMID 36931259]; MYLK3 (IntAct) [PMID 36931259]; MYO9A (IntAct/BioGRID) [PMID 36931259]; N4BP3 (IntAct/BioGRID) [PMID 35271311, 36931259]; NADK (IntAct/BioGRID) [PMID 17979178, 36931259]; NAF1 (BioGRID) [PMID 16260042]; NAPA (IntAct) [PMID 28877994]; NAPG (IntAct) [PMID 28877994]; NAV1 (IntAct/BioGRID) [PMID 36931259]; NAV2 (IntAct/BioGRID) [PMID 35271311, 36931259]; NBR1 (BioGRID) [PMID 33545068]; NCAM1 (BIND) [PMID 15494311]; NCAM2 (IntAct) [PMID 35914814]; NCBP1 (BioGRID) [PMID 19608861]; NCKAP1 (BioGRID) [PMID 35271311]; NCKAP5L (IntAct/BioGRID) [PMID 36931259]; NCKIPSD (BioGRID) [PMID 33961781, 35271311].
YWHAE interacts with NCOR1 (IntAct) [PMID 17630505]; NCOR2 (BIND/HPRD) [PMID 15494311]; NDE1 (IntAct/BioGRID) [PMID 25332407, 35271311]; NDEL1 (BioGRID/HPRD) [PMID 12796778, 30217970]; NDUFAB1 (BioGRID) [PMID 31536960]; NEDD4 (IntAct/BioGRID) [PMID 24981860, 36931259]; NEDD4L (IntAct/BioGRID) [PMID 31980649, 34294877, 35271311, 36931259]; NEDD8 (IntAct/BioGRID) [PMID 21145461]; NEK1 (IntAct/BioGRID) [PMID 35271311, 36931259]; NEK4 (IntAct/BioGRID) [PMID 25798074]; NEK9 (IntAct) [PMID 36931259]; NELFB (IntAct/BioGRID) [PMID 35271311, 35831314, 36931259]; NELFE (IntAct/BioGRID) [PMID 36931259]; NEURL1 (IntAct) [PMID 36931259]; NF1 (IntAct/BioGRID) [PMID 36931259]; NFATC2 (BioGRID) [PMID 27637333]; NFX1 (BioGRID) [PMID 31059266]; NGB (BioGRID) [PMID 31405213]; NHS (IntAct/BioGRID) [PMID 36931259]; NHSL3 (IntAct/BioGRID) [PMID 36931259]; NIN (BioGRID) [PMID 30217970, 35271311]; NISCH (BioGRID) [PMID 35271311]; NKD2 (IntAct/BioGRID) [PMID 26186194, 28514442, 33961781, 35271311, 36931259]; NMI (BioGRID) [PMID 35831314]; NOLC1 (IntAct/BioGRID) [PMID 19608861, 31980649].
YWHAE interacts with NONO (BioGRID) [PMID 23472066]; NOS2 (BioGRID) [PMID 23438482]; NPM1 (BioGRID) [PMID 20462248, 23402259]; NPM3 (BioGRID) [PMID 26344197]; NT5C2 (BioGRID) [PMID 23472066]; NTRK1 (BioGRID) [PMID 25921289]; NTRK3 (IntAct) [PMID 36931259]; NUAK1 (BioGRID) [PMID 36736316]; NUAK2 (IntAct/BioGRID) [PMID 36736316, 36931259]; NUB1 (IntAct/BioGRID) [PMID 36931259]; NUDCD2 (BioGRID) [PMID 32665550]; NUMB (IntAct/BioGRID) [PMID 35271311, 36931259]; NUMBL (IntAct/BioGRID) [PMID 35271311, 36931259]; NUP98 (BIND) [PMID 15494311]; NUPR1 (BioGRID) [PMID 32780723]; OBSL1 (BioGRID) [PMID 24711643, 35271311]; OGFOD1 (BioGRID) [PMID 22863883]; OGT (BioGRID) [PMID 35271311]; OSBPL3 (BioGRID) [PMID 17979178, 35271311]; OSBPL6 (IntAct/BioGRID) [PMID 35271311, 36931259]; OSBPL8 (BioGRID) [PMID 35271311]; OTOG (IntAct/BioGRID) [PMID 36931259]; PA2G4 (BioGRID) [PMID 23472066]; PABIR1 (IntAct/BioGRID) [PMID 36931259]; PABIR2 (IntAct/BioGRID) [PMID 31980649, 33961781, 35271311, 36931259].
YWHAE interacts with PABPC1 (IntAct) [PMID 36931259]; PABPC4 (BioGRID) [PMID 23472066]; PAFAH1B1 (BioGRID) [PMID 35271311]; PAFAH1B2 (BioGRID) [PMID 22863883]; PAFAH2 (BioGRID) [PMID 31536960]; PAGE4 (BioGRID) [PMID 32698014]; PAK2 (BioGRID) [PMID 22863883]; PAK4 (IntAct/BioGRID) [PMID 17979178, 29100370, 32707033, 35271311, 36931259]; PAK5 (IntAct/BioGRID) [PMID 32707033, 36931259]; PAK6 (IntAct/BioGRID) [PMID 28514442, 32707033, 33961781, 36931259]; PAN2 (BioGRID) [PMID 23398456]; PANK2 (IntAct/BioGRID) [PMID 31980649, 35271311, 36931259]; PAPOLA (IntAct/HPRD) [PMID 14517258]; PARD3 (IntAct/BioGRID) [PMID 17979178, 34079125, 35271311, 36931259]; PARD3B (IntAct/BioGRID) [PMID 30217970, 36931259]; PARD6B (BioGRID) [PMID 35271311, 35831314]; PARD6G (BIND/IntAct/BioGRID) [PMID 14676191]; PARP8 (IntAct/BioGRID) [PMID 36931259]; PATZ1 (IntAct) [PMID 36931259]; PAWR (BioGRID) [PMID 23472066]; PC (BIND) [PMID 15494311]; PCBP1 (BioGRID) [PMID 20462248, 27684187]; PCDH7 (BioGRID) [PMID 36762613]; PCM1 (IntAct/BioGRID) [PMID 26616734, 30217970, 36931259]; PDCD4 (BioGRID) [PMID 35831314].
YWHAE interacts with PDE3B (IntAct/BioGRID) [PMID 36931259]; PDE7A (BioGRID) [PMID 35271311]; PDE7B (BioGRID) [PMID 33961781]; PDGFRA (IntAct) [PMID 36931259]; PDHB (BioGRID) [PMID 22863883]; PDIA4 (BioGRID) [PMID 22863883, 35831314]; PDLIM7 (BioGRID) [PMID 35271311]; PDPK1 (IntAct/BioGRID) [PMID 31980649, 36503900, 36736316]; PDZD11 (BioGRID) [PMID 17979178, 35271311]; PEAK1 (IntAct/BioGRID) [PMID 36931259]; PER2 (BioGRID) [PMID 35122331]; PFDN2 (BioGRID) [PMID 35831314]; PFDN4 (BioGRID) [PMID 31536960]; PFKFB2 (IntAct/BioGRID) [PMID 17979178, 35271311, 36931259]; PFKFB4 (BioGRID) [PMID 35271311]; PGK1 (BioGRID) [PMID 26344197]; PHACTR4 (IntAct/BioGRID) [PMID 31980649, 35271311]; PHB1 (BioGRID) [PMID 20462248]; PHGDH (IntAct) [PMID 28877994]; PHLDB1 (IntAct/BioGRID) [PMID 35271311, 36931259]; PHLDB2 (IntAct/BioGRID) [PMID 35271311, 36931259]; PI4KB (BioGRID) [PMID 35271311]; PIH1D1 (BioGRID) [PMID 28515276]; PIK3C2A (IntAct/BioGRID) [PMID 35271311, 36931259]; PIK3C2B (IntAct/BioGRID) [PMID 35271311, 36931259].
YWHAE interacts with PIK3R1 (BioGRID) [PMID 26839216]; PIK3R2 (BioGRID) [PMID 35271311]; PIK3R4 (IntAct/BioGRID) [PMID 19608861, 31980649]; PIMREG (BioGRID) [PMID 16260042]; PINK1 (BioGRID) [PMID 31300519]; PITPNC1 (IntAct) [PMID 26977884]; PKHD1 (BioGRID) [PMID 17979178, 34079125, 35271311, 36931259]; PKP2 (IntAct/BioGRID) [PMID 17979178, 35271311, 36931259]; PLAAT4 (BioGRID) [PMID 22607805]; PLCH1 (IntAct/BioGRID) [PMID 35271311, 36931259]; PLEKHA1 (IntAct/BioGRID) [PMID 36931259]; PLEKHA2 (IntAct/BioGRID) [PMID 35271311, 36931259]; PLEKHA3 (BioGRID) [PMID 33961781]; PLEKHA4 (BioGRID) [PMID 31091453]; PLEKHA5 (IntAct/BioGRID) [PMID 35271311, 36931259]; PLEKHA7 (IntAct/BioGRID) [PMID 28877994, 35271311, 36931259]; PLEKHB1 (BIND) [PMID 15494311]; PLEKHG3 (IntAct/BioGRID) [PMID 36931259]; PLEKHG5 (IntAct/BioGRID) [PMID 28514442, 33961781]; PLEKHM3 (IntAct/BioGRID) [PMID 35271311, 36931259]; PLEKHO2 (BioGRID) [PMID 19608861]; PLK1 (IntAct) [PMID 36931259]; PLK2 (IntAct) [PMID 36931259]; PLK4 (IntAct/BioGRID) [PMID 35271311, 36931259]; PLPBP (BioGRID) [PMID 22863883].
YWHAE interacts with PML (IntAct) [PMID 36931259]; PNLIP (IntAct/BioGRID) [PMID 20936779]; POLR2D (BioGRID) [PMID 26344197]; POLR3H (BioGRID) [PMID 17643375]; POT1 (IntAct/BioGRID) [PMID 21044950]; POTEF (IntAct/BioGRID) [PMID 36931259]; PPFIA1 (BioGRID) [PMID 35271311, 35831314]; PPFIBP1 (IntAct/BioGRID) [PMID 35271311, 36931259]; PPFIBP2 (BioGRID) [PMID 35271311]; PPIE (BioGRID) [PMID 27684187]; PPIP5K2 (IntAct) [PMID 36931259]; PPM1B (BioGRID) [PMID 20462248]; PPM1H (IntAct/BioGRID) [PMID 27880917, 35271311]; PPP1CA (IntAct/DIP) [PMID 25593058, 25751139]; PPP1R12A (IntAct/BioGRID) [PMID 23472066, 36931259]; PPP1R2 (BioGRID) [PMID 22863883]; PPP1R3D (BioGRID) [PMID 35271311]; PPP1R3E (IntAct/BioGRID) [PMID 36931259]; PPP2CA (BioGRID) [PMID 35271311]; PPP2R2B (IntAct) [PMID 19156129]; PPP2R5A (BioGRID) [PMID 19608861]; PPP2R5C (BioGRID) [PMID 35271311]; PPP2R5E (BioGRID) [PMID 35831314]; PPP4R4 (IntAct/BioGRID) [PMID 36931259]; PPP6C (BioGRID) [PMID 27684187].
YWHAE interacts with PPT1 (BioGRID) [PMID 26217791]; PRAG1 (IntAct/BioGRID) [PMID 19608861, 36931259]; PRC1 (BioGRID) [PMID 30217970]; PRCP (BIND) [PMID 15494311]; PRDX6 (IntAct/BioGRID) [PMID 21346153]; PRICKLE3 (IntAct/BioGRID) [PMID 26496610, 28514442, 33961781]; PRKAA1 (DIP/BioGRID) [PMID 16306228, 25751139]; PRKAA2 (IntAct) [PMID 36931259]; PRKAB2 (IntAct) [PMID 24625528]; PRKACA (BioGRID) [PMID 35271311]; PRKAG1 (DIP) [PMID 25751139]; PRKCB (BioGRID) [PMID 36503900]; PRKCE (IntAct/BioGRID) [PMID 31980649, 36931259]; PRKCG (IntAct/HPRD) [PMID 15459208, 36931259]; PRKCI (IntAct/BioGRID) [PMID 17979178, 23472066, 31980649, 35271311]; PRKD1 (IntAct/BioGRID) [PMID 31980649, 35271311]; PRKN (BioGRID) [PMID 24244333, 32929329, 35256949, 35509820]; PRMT1 (BioGRID) [PMID 34728620]; PRPF31 (IntAct/BioGRID) [PMID 36931259]; PRPS1 (BioGRID) [PMID 20462248]; PRPS2 (BioGRID) [PMID 23472066]; PRPSAP1 (BioGRID) [PMID 20462248, 23472066]; PRPSAP2 (BioGRID) [PMID 20462248, 23472066]; PRR5 (IntAct/BioGRID) [PMID 31980649, 36931259]; PRRC2A (BioGRID) [PMID 35271311].
YWHAE interacts with PRRC2B (BioGRID) [PMID 34133714]; PSD3 (IntAct/BioGRID) [PMID 36931259]; PSD4 (BioGRID) [PMID 33961781]; PSMA1 (BioGRID) [PMID 35831314]; PSMA7 (BioGRID) [PMID 35831314]; PSMB2 (BioGRID) [PMID 26344197]; PSMC1 (BioGRID) [PMID 26344197]; PTGES3 (BioGRID) [PMID 35831314]; PTK2B (IntAct) [PMID 36931259]; PTMA (BioGRID) [PMID 22863883]; PTOV1 (BioGRID) [PMID 34654719]; PTPDC1 (BioGRID) [PMID 28675297, 33961781]; PTPN13 (IntAct/BioGRID) [PMID 35271311, 36931259]; PTPN14 (IntAct/DIP/BioGRID) [PMID 17979178, 22948661, 25751139, 36931259]; PTPN21 (BioGRID) [PMID 35271311]; PTPN3 (IntAct/BioGRID) [PMID 27432908, 27880917, 28330616, 28675297, 35271311]; PTPN4 (IntAct/BioGRID) [PMID 28330616, 28675297]; PUM1 (IntAct/BioGRID) [PMID 36931259]; PYGM (BIND) [PMID 15494311]; QPCTL (BioGRID) [PMID 20462248]; R3HDM1 (IntAct/BioGRID) [PMID 35271311, 36931259]; R3HDM2 (BioGRID) [PMID 35271311]; RAB11B (BioGRID) [PMID 35271311]; RAB11FIP1 (IntAct/BioGRID) [PMID 17979178, 35271311, 36931259]; RAB11FIP2 (IntAct/BioGRID) [PMID 17979178, 32296183, 35271311, 36931259].
YWHAE interacts with RAB11FIP5 (BioGRID) [PMID 35271311]; RAB3IP (IntAct/BioGRID) [PMID 27173435]; RABEP1 (BioGRID) [PMID 17979178, 35271311]; RAC3 (BioGRID) [PMID 31871319]; RACGAP1 (BioGRID) [PMID 35271311]; RAD18 (BioGRID) [PMID 27377895]; RAD23A (BioGRID) [PMID 31536960]; RAD52 (IntAct/BioGRID) [PMID 19338310]; RADIL (BioGRID) [PMID 35271311]; RAF1 (BIND/IntAct/BioGRID/HPRD) [PMID 7644510, 8702721, 11697890, 16041367, 16093354, 17979178 and 8 more]; RAI14 (BioGRID) [PMID 35271311]; RALGAPA1 (IntAct/BioGRID) [PMID 36931259]; RALGAPB (BioGRID) [PMID 35271311]; RALGPS2 (IntAct/BioGRID) [PMID 35271311, 36931259]; RAN (IntAct) [PMID 29748336]; RAP1GAP (IntAct/BioGRID) [PMID 36931259]; RAP1GAP2 (IntAct/BioGRID) [PMID 20936779]; RAP1GDS1 (BioGRID) [PMID 22863883]; RAPGEF2 (IntAct/BioGRID) [PMID 35271311, 36931259]; RAPGEF6 (IntAct/BioGRID) [PMID 35271311, 36931259]; RARA (BioGRID) [PMID 20462248, 23402259]; RASAL2 (IntAct/BioGRID) [PMID 35271311, 36931259]; RASAL3 (IntAct/BioGRID) [PMID 20936779]; RASGRF1 (HPRD) [PMID 11533041]; RASGRP2 (BIND) [PMID 15494311].
YWHAE interacts with RASSF2 (IntAct/BioGRID) [PMID 24255178, 36931259]; RASSF8 (IntAct/BioGRID) [PMID 17979178, 35271311, 36931259]; RB1 (BIND) [PMID 12629508]; RB1CC1 (BioGRID) [PMID 35271311]; RBBP4 (BioGRID) [PMID 23472066]; RBIS (BioGRID) [PMID 16260042]; RBL1 (BIND) [PMID 15494311]; RBM10 (BioGRID) [PMID 20462248]; RBM14 (IntAct/BioGRID) [PMID 30217970, 36931259]; RBM15 (BioGRID) [PMID 35271311]; RBM3 (BioGRID) [PMID 26472337]; RBM39 (BioGRID) [PMID 28302793]; RBM7 (IntAct/BioGRID) [PMID 35271311, 36931259]; RBMY1A1 (BioGRID) [PMID 20462248]; RC3H1 (BioGRID) [PMID 30209976]; RC3H2 (BioGRID) [PMID 30209976]; RCHY1 (BioGRID) [PMID 19608861]; RCN2 (BioGRID) [PMID 20462248]; RECQL4 (BioGRID) [PMID 29229926]; REEP1 (BioGRID) [PMID 17979178, 33961781]; REEP2 (BioGRID) [PMID 35271311]; REEP3 (IntAct/BioGRID) [PMID 35271311, 36931259]; REEP4 (IntAct/BioGRID) [PMID 35271311, 36931259]; RELA (BIND) [PMID 15494311]; REM1 (BioGRID/HPRD) [PMID 10441394].
YWHAE interacts with RET (BioGRID) [PMID 26616734, 30217970, 36931259]; RGL2 (IntAct/BioGRID) [PMID 36931259]; RGS12 (IntAct/BioGRID) [PMID 31980649, 35271311, 36931259]; RGS3 (BioGRID/HPRD) [PMID 11985497]; RHOJ (BioGRID) [PMID 31871319]; RHOQ (BioGRID) [PMID 31871319]; RICTOR (IntAct/BioGRID) [PMID 17461779, 19935711, 35271311, 36931259]; RIGI (BioGRID) [PMID 33770145]; RIN1 (IntAct/DIP/BioGRID/HPRD) [PMID 9144171, 11784866, 28514442, 31980649, 33961781]; RIPK2 (IntAct/BioGRID) [PMID 34152391, 36931259]; RIPK3 (IntAct) [PMID 14743216]; RIPK4 (IntAct/BioGRID) [PMID 26972000, 35271311]; RMDN3 (BioGRID) [PMID 32877691]; RND3 (IntAct) [PMID 23622247]; RNF10 (IntAct) [PMID 36931259]; RNF115 (BioGRID) [PMID 35343654]; RNF180 (IntAct) [PMID 36931259]; RNF31 (BioGRID) [PMID 27545878]; RNF43 (BioGRID) [PMID 34702444]; RNF8 (BioGRID) [PMID 35831895]; RO60 (BioGRID) [PMID 35831314]; ROCK1 (BioGRID) [PMID 23472066]; RPA2 (BioGRID) [PMID 30217970]; RPAP3 (BioGRID) [PMID 35831314]; RPGR (HPRD) [PMID 16043481].
YWHAE interacts with RPL12 (IntAct) [PMID 26184334]; RPL22 (IntAct) [PMID 26184334]; RPL29 (IntAct) [PMID 26184334]; RPL4 (BioGRID) [PMID 20462248]; RPL6 (BioGRID) [PMID 20462248]; RPLP0 (BioGRID) [PMID 20462248]; RPN1 (IntAct) [PMID 28877994]; RPRD1B (IntAct) [PMID 28877994]; RPS13 (IntAct) [PMID 26184334]; RPS14 (IntAct) [PMID 26184334]; RPS18 (IntAct) [PMID 26184334]; RPS3 (IntAct/BioGRID) [PMID 20462248, 26184334]; RPS4X (IntAct) [PMID 26184334]; RPS6KA2 (IntAct) [PMID 36931259]; RPS8 (IntAct/BioGRID) [PMID 20462248, 26184334]; RPSA (IntAct) [PMID 28877994]; RPTOR (BioGRID) [PMID 35271311]; RRAS2 (BioGRID) [PMID 35271311]; RRBP1 (IntAct) [PMID 28877994]; RRM1 (BIND) [PMID 15494311]; RSPRY1 (IntAct) [PMID 28877994]; RTKN (IntAct/BioGRID) [PMID 36931259]; RUBCN (BioGRID) [PMID 19608861]; RUFY1 (BioGRID) [PMID 36282215]; RUSC2 (IntAct/BioGRID) [PMID 36931259].
YWHAE interacts with RUVBL2 (BioGRID) [PMID 20462248]; RXFP3 (IntAct/BioGRID) [PMID 28298427]; RYBP (IntAct) [PMID 34316702]; SAE1 (BioGRID) [PMID 23472066]; SAFB (IntAct) [PMID 28877994]; SAMD11 (IntAct/BioGRID) [PMID 36931259]; SAMD4A (IntAct/BioGRID) [PMID 28514442, 33961781, 36931259]; SAMD4B (IntAct/BioGRID) [PMID 28514442, 29395067, 33961781, 35271311, 36931259]; SAMSN1 (BioGRID) [PMID 20478393]; SAP130 (BioGRID) [PMID 35831314]; SAR1B (BioGRID) [PMID 35271311]; SASH1 (IntAct/BioGRID) [PMID 36931259]; SAV1 (IntAct/BioGRID) [PMID 24255178]; SBF1 (IntAct/BioGRID) [PMID 36931259]; SCAF11 (BioGRID) [PMID 35271311]; SCPEP1 (BioGRID) [PMID 22863883]; SDC4 (IntAct) [PMID 28877994]; SDHA (IntAct/BioGRID) [PMID 29128334]; SEC13 (IntAct) [PMID 28877994]; SEC23A (IntAct) [PMID 28877994]; SEC23B (IntAct/BioGRID) [PMID 28877994, 36931259]; SEC23IP (BioGRID) [PMID 35831314]; SEC24A (IntAct/BioGRID) [PMID 36931259]; SEC24C (IntAct) [PMID 28877994]; SEH1L (IntAct) [PMID 28877994].
YWHAE interacts with SEMA7A (IntAct) [PMID 28877994]; SEPHS1 (IntAct) [PMID 28877994]; SEPTIN2 (IntAct) [PMID 28877994]; SEPTIN7 (IntAct) [PMID 28877994]; SERPINH1 (IntAct) [PMID 28877994]; SESTD1 (BioGRID) [PMID 35271311]; SET (IntAct) [PMID 28877994]; SETD1A (IntAct) [PMID 28877994]; SF1 (BIND/IntAct) [PMID 15494311, 28877994]; SF3B1 (BioGRID) [PMID 20462248, 23472066]; SF3B2 (BioGRID) [PMID 23472066]; SFN (IntAct/BioGRID) [PMID 31980649, 35831314, 36931259]; SFPQ (IntAct/BioGRID) [PMID 23472066, 28877994]; SGF29 (IntAct) [PMID 28877994]; SGTA (IntAct) [PMID 28877994]; SH2B3 (IntAct/BioGRID) [PMID 31980649]; SH2D3A (BioGRID) [PMID 33961781]; SH3BP4 (IntAct/BioGRID) [PMID 20936779, 33761321, 35271311, 36931259]; SH3D19 (BioGRID) [PMID 35271311]; SH3GL1 (IntAct) [PMID 28877994]; SH3KBP1 (IntAct) [PMID 28877994]; SH3PXD2A (IntAct/BioGRID) [PMID 35271311, 36931259]; SH3RF1 (IntAct/BioGRID) [PMID 36931259]; SH3RF3 (BioGRID) [PMID 35271311]; SHC1 (IntAct/BioGRID) [PMID 11342545, 31980649].
YWHAE interacts with SHCBP1 (BioGRID) [PMID 23472066, 35271311]; SHKBP1 (IntAct) [PMID 28877994, 36931259]; SHMT2 (BioGRID) [PMID 26344197]; SHOC2 (IntAct/BioGRID) [PMID 31980649]; SHROOM2 (BioGRID) [PMID 17979178]; SHROOM3 (IntAct/BioGRID) [PMID 35271311, 36931259]; SHTN1 (IntAct/BioGRID) [PMID 35271311, 36931259]; SIK1 (IntAct/BioGRID/HPRD) [PMID 16306228, 32707033, 36931259]; SIK2 (IntAct/BioGRID) [PMID 24129571, 25852190, 36931259]; SIK3 (IntAct/BioGRID/HPRD) [PMID 16306228, 22588126, 35271311, 36931259]; SINHCAF (BioGRID) [PMID 22865885]; SIPA1L1 (IntAct/BioGRID) [PMID 36931259]; SIPA1L2 (IntAct/BioGRID) [PMID 35271311, 36931259]; SIPA1L3 (IntAct/BioGRID) [PMID 28877994, 33961781, 35271311, 36931259]; SLBP (IntAct) [PMID 28877994]; SLC15A3 (IntAct/BioGRID) [PMID 30833792]; SLC16A11 (IntAct) [PMID 28666119]; SLC1A2 (BIND) [PMID 15494311]; SLC25A6 (BioGRID) [PMID 17979178]; SLC3A2 (BIND) [PMID 15494311]; SLC4A7 (IntAct/BioGRID) [PMID 35271311, 36931259]; SLC6A5 (BIND) [PMID 15494311]; SLC8A1 (HPRD) [PMID 16679322]; SLC8A2 (HPRD) [PMID 16679322]; SLC8A3 (HPRD) [PMID 16679322].
YWHAE interacts with SLFN11 (BioGRID) [PMID 33863777]; SMAGP (BioGRID) [PMID 16260042]; SMARCC2 (BioGRID) [PMID 23472066]; SMC2 (BioGRID) [PMID 23472066]; SMN1 (IntAct) [PMID 28877994]; SMN2 (IntAct) [PMID 28877994]; SMTN (IntAct) [PMID 28877994]; SMTNL2 (IntAct/BioGRID) [PMID 28514442, 33961781]; SNAPIN (IntAct/BioGRID) [PMID 23414517]; SNCA (IntAct/BioGRID/HPRD) [PMID 10407019, 18614564]; SNF8 (BioGRID) [PMID 16260042]; SNRK (IntAct) [PMID 36931259]; SNRNP70 (IntAct) [PMID 28877994]; SNRPD1 (BioGRID) [PMID 26344197, 35831314]; SNW1 (IntAct) [PMID 28877994]; SNX27 (BioGRID) [PMID 34315543]; SNX33 (BioGRID) [PMID 33961781]; SNX9 (IntAct) [PMID 28877994]; SOAT1 (IntAct/BioGRID) [PMID 29128334]; SOD1 (IntAct/BioGRID) [PMID 24981860]; SORBS1 (IntAct/BioGRID) [PMID 28877994, 36931259]; SORBS2 (IntAct/BioGRID/HPRD) [PMID 16189514, 25416956, 28877994, 36931259]; SOX2 (BioGRID) [PMID 34732716]; SPATA13 (IntAct/BioGRID) [PMID 28514442, 33961781, 36931259]; SPATA18 (IntAct/BioGRID) [PMID 35271311, 36931259].
YWHAE interacts with SPATA2 (BioGRID) [PMID 35271311]; SPECC1 (IntAct/BioGRID) [PMID 36931259]; SPG11 (IntAct) [PMID 36096339]; SPI1 (BIND) [PMID 15494311]; SPIN1 (BioGRID) [PMID 20462248, 23472066]; SPINDOC (BioGRID) [PMID 20462248]; SPINT1 (IntAct) [PMID 28877994]; SPIRE1 (BioGRID) [PMID 35271311]; SPIRE2 (IntAct/BioGRID) [PMID 36931259]; SPRTN (BioGRID) [PMID 33567341]; SPTAN1 (IntAct) [PMID 28877994]; SPTBN1 (IntAct) [PMID 28877994]; SQSTM1 (IntAct/BioGRID) [PMID 28877994, 33545068]; SRC (IntAct/HPRD) [PMID 8702721, 28877994]; SRGAP1 (BioGRID) [PMID 35271311]; SRGAP2 (BioGRID) [PMID 17979178, 35271311]; SRPK3 (IntAct) [PMID 36931259]; SRRM2 (IntAct/BioGRID) [PMID 16159877, 19608861, 28877994]; SRRT (IntAct) [PMID 28877994]; SRSF1 (IntAct/BioGRID) [PMID 19608861, 26184334]; SRSF10 (IntAct/BioGRID) [PMID 31980649, 36931259]; SRSF2 (BioGRID) [PMID 19608861]; SRSF4 (BioGRID) [PMID 19608861]; SRSF6 (BioGRID) [PMID 19608861]; SRSF7 (BioGRID) [PMID 19608861].
YWHAE interacts with SSB (BioGRID) [PMID 35831314]; SSBP1 (BioGRID) [PMID 31536960]; SSH1 (IntAct/BioGRID) [PMID 27880917, 28675297]; SSH2 (IntAct/BioGRID) [PMID 35271311, 36931259]; SSR1 (IntAct) [PMID 28877994]; SSTR4 (IntAct) [PMID 26617989]; SSX2IP (IntAct/BioGRID) [PMID 36931259]; STAC (IntAct/BioGRID) [PMID 16260042, 28514442, 33961781]; STIM1 (BioGRID) [PMID 35271311]; STIM2 (BioGRID) [PMID 35271311]; STIP1 (BioGRID) [PMID 33239621]; STK11 (HPRD) [PMID 16306228]; STK26 (BioGRID) [PMID 22863883]; STK3 (BioGRID) [PMID 36736316]; STK32C (IntAct) [PMID 36931259]; STK33 (BioGRID) [PMID 36736316]; STK38L (BioGRID) [PMID 23472066]; STK4 (BioGRID) [PMID 36736316]; STOML2 (IntAct/BioGRID) [PMID 20462248, 28877994]; STON2 (IntAct) [PMID 28877994]; STOX2 (IntAct/BioGRID) [PMID 36931259]; STUB1 (BioGRID) [PMID 29511337]; SUPT4H1 (IntAct/BioGRID) [PMID 36931259]; SVIL (IntAct/BioGRID) [PMID 36931259]; SYDE1 (IntAct/BioGRID) [PMID 35271311, 36931259].
YWHAE interacts with SYDE2 (IntAct/BioGRID) [PMID 35271311, 36931259]; SYN1 (BioGRID) [PMID 35271311]; SYN2 (BioGRID) [PMID 10358015]; SYNGAP1 (BioGRID) [PMID 33961781]; SYNJ2 (IntAct/BioGRID) [PMID 35271311, 36931259]; SYNRG (IntAct/BioGRID) [PMID 36931259]; SYT8 (BIND) [PMID 15494311]; TAB1 (IntAct/BioGRID) [PMID 23472066, 36931259]; TAB2 (IntAct/BioGRID) [PMID 14743216, 36931259]; TAB3 (BioGRID) [PMID 23472066]; TACC2 (BioGRID) [PMID 35271311]; TAF4 (BioGRID) [PMID 23472066]; TAF7 (HPRD) [PMID 10449590]; TAF9 (IntAct) [PMID 10449590]; TAFAZZIN (HPRD) [PMID 11118213]; TANC1 (IntAct/BioGRID) [PMID 36931259]; TANC2 (IntAct/BioGRID) [PMID 31980649, 36931259]; TARDBP (BioGRID) [PMID 29715546]; TBC1D1 (IntAct/BioGRID) [PMID 17979178, 19608861, 35271311, 36931259]; TBC1D22B (BioGRID) [PMID 35271311]; TBC1D3 (IntAct) [PMID 20936779]; TBC1D3F (BioGRID) [PMID 20936779]; TBC1D4 (IntAct/BioGRID) [PMID 17979178, 33961781, 35271311, 36931259]; TBC1D5 (IntAct/BioGRID) [PMID 36931259]; TBC1D7 (IntAct/BioGRID) [PMID 31980649, 35271311].
YWHAE interacts with TBCB (BioGRID) [PMID 22863883]; TBK1 (BioGRID) [PMID 20462248]; TBP (IntAct/HPRD) [PMID 10449590]; TCEANC (BioGRID) [PMID 16260042]; TCF25 (BioGRID) [PMID 35271311]; TCN1 (BIND) [PMID 15494311]; TEAD1 (DIP) [PMID 25751139]; TEAD2 (DIP) [PMID 25751139]; TEAD3 (DIP) [PMID 25751139]; TENT5C (BioGRID) [PMID 32963011]; TESK1 (IntAct) [PMID 36931259]; TESK2 (IntAct/BioGRID) [PMID 32707033, 35271311, 36931259]; TESPA1 (IntAct/BioGRID) [PMID 28514442]; TET1 (IntAct/BioGRID) [PMID 36931259]; TET2 (IntAct/BioGRID) [PMID 29735542, 35271311, 36931259]; TFDP2 (IntAct/HPRD) [PMID 16482218]; TFEB (IntAct/BioGRID) [PMID 28514442, 33961781, 35271311, 36931259]; TGFB1 (BioGRID/HPRD) [PMID 11172812]; TGOLN2 (BioGRID) [PMID 35696571]; THAP11 (IntAct/BioGRID) [PMID 31980649]; TIAM1 (IntAct/BioGRID) [PMID 17979178, 35271311, 36931259]; TICRR (BioGRID) [PMID 35271311]; TIMM44 (BioGRID) [PMID 31536960]; TJP2 (BioGRID) [PMID 35271311]; TLK1 (IntAct/BioGRID) [PMID 20936779].
YWHAE interacts with TMCC1 (IntAct/BioGRID) [PMID 36931259]; TMCC3 (IntAct/BioGRID) [PMID 36931259]; TMEM102 (BioGRID) [PMID 35271311]; TMEM11 (BioGRID) [PMID 35271311]; TMEM41B (BIND) [PMID 15494311]; TMOD3 (BioGRID) [PMID 22863883, 23472066]; TMPO (BioGRID) [PMID 20462248, 23472066, 28902428]; TNFAIP3 (IntAct/BioGRID/HPRD) [PMID 8702721, 21988832, 36931259]; TNFAIP8 (BioGRID) [PMID 22863883]; TNIP2 (BioGRID) [PMID 27609421]; TNK1 (IntAct/BioGRID) [PMID 25852190, 32707033, 36931259]; TNS2 (IntAct/BioGRID) [PMID 27880917]; TOP2A (BioGRID/HPRD) [PMID 10788521]; TP53 (IntAct/BioGRID) [PMID 18812399, 23443559, 32807901]; TP53BP2 (IntAct/DIP/BioGRID) [PMID 17979178, 25751139, 35271311, 36931259]; TPH2 (IntAct) [PMID 17973628]; TRA2B (BioGRID) [PMID 19608861]; TRAK1 (IntAct/BioGRID) [PMID 35271311, 36931259]; TRAPPC11 (BioGRID) [PMID 35271311]; TRAPPC2 (BioGRID) [PMID 35271311]; TRAPPC2B (BioGRID) [PMID 35271311]; TRAT1 (BioGRID) [PMID 22607805]; TRIM21 (BioGRID) [PMID 23472066]; TRIM25 (IntAct/BioGRID) [PMID 22810585, 29117863]; TRIM26 (BioGRID) [PMID 33869196].
YWHAE interacts with TRIM32 (BioGRID) [PMID 23444366]; TRIM5 (BIND) [PMID 15494311]; TRIM6 (BIND) [PMID 15494311]; TRIM67 (BioGRID) [PMID 33378226, 36215168]; TRIM68 (IntAct) [PMID 36931259]; TRIM9 (IntAct) [PMID 36931259]; TRIP11 (BioGRID) [PMID 17979178]; TRIP12 (IntAct/BioGRID) [PMID 36931259]; TRPM7 (IntAct/BioGRID) [PMID 36931259]; TSC1 (BIND/BioGRID/HPRD) [PMID 12176984, 17979178, 19608861, 23472066, 35271311]; TSC2 (BIND/IntAct/BioGRID/HPRD) [PMID 12176984, 12438239, 17979178, 19608861, 35271311, 36931259]; TSNAX (IntAct/BioGRID) [PMID 26496610]; TSPAN32 (BIND) [PMID 15494311]; TSSK1B (IntAct) [PMID 36931259]; TSSK2 (IntAct) [PMID 36931259]; TTC17 (IntAct/BioGRID) [PMID 31980649]; TTC28 (IntAct/BioGRID) [PMID 35271311, 36931259]; TTC3 (IntAct) [PMID 35914814]; TTLL7 (BioGRID) [PMID 35271311]; TUBA1A (BioGRID) [PMID 17979178]; TUBA3E (BioGRID) [PMID 20462248]; TUBB (BioGRID) [PMID 20462248]; TUBB2A (BioGRID) [PMID 22863883]; TUBB2B (BioGRID) [PMID 20462248]; TUBB4B (BioGRID) [PMID 20462248].
YWHAE interacts with TWF2 (BioGRID) [PMID 22863883]; U2AF2 (BioGRID) [PMID 23472066, 26641092]; UAP1 (IntAct/BioGRID) [PMID 36931259]; UBA1 (BioGRID) [PMID 31536960, 35831314]; UBE2M (BioGRID) [PMID 28581483]; UBE2O (BioGRID) [PMID 36273042]; UBE2R2 (BioGRID) [PMID 22863883]; UBE3A (IntAct/BioGRID) [PMID 21900206]; UBL4A (BioGRID) [PMID 23246001]; UBR2 (BioGRID) [PMID 23472066]; UBXN1 (BioGRID) [PMID 22863883]; UFL1 (BioGRID) [PMID 32807901]; ULK1 (BioGRID) [PMID 35271311]; ULK2 (IntAct) [PMID 20562859]; ULK3 (BioGRID) [PMID 36736316]; UNK (BioGRID) [PMID 25737280]; USP21 (BioGRID) [PMID 35271311]; USP31 (IntAct/BioGRID) [PMID 36931259]; USP43 (IntAct/BioGRID) [PMID 19615732, 30135474, 36931259]; USP46 (BioGRID) [PMID 35271311]; USP54 (IntAct/BioGRID) [PMID 35271311, 36931259]; USP6NL (IntAct/BioGRID) [PMID 36931259]; USP8 (IntAct/BioGRID) [PMID 17720156, 17979178, 19608861, 23472066, 25485838, 25675982 and 2 more]; USP9X (HPRD) [PMID 16306228]; UVRAG (BIND/IntAct/BioGRID) [PMID 15494311, 19608861, 30686098, 35271311, 36931259].
YWHAE interacts with VAMP8 (BioGRID) [PMID 17979178]; VAPA (BioGRID) [PMID 34079125, 35271311]; VAPB (BioGRID) [PMID 35271311]; VASP (BioGRID) [PMID 19608861]; VBP1 (BioGRID) [PMID 31536960]; VCAM1 (IntAct/BioGRID) [PMID 19738201, 22623428]; VCL (BioGRID) [PMID 22863883]; VCP (BioGRID) [PMID 23383273, 36300783]; VDAC1 (IntAct/BioGRID) [PMID 29128334]; VIM (IntAct/BioGRID/HPRD) [PMID 10887173, 36931259]; VIRMA (IntAct/BioGRID) [PMID 29507755, 35271311, 36931259]; WASF1 (BioGRID) [PMID 35271311]; WASF3 (BioGRID) [PMID 35271311]; WBP2 (DIP) [PMID 25751139]; WDR20 (BioGRID) [PMID 35271311]; WDR37 (BioGRID) [PMID 35271311]; WDR59 (IntAct) [PMID 36931259]; WDR6 (HPRD) [PMID 11912194]; WDR62 (IntAct/BioGRID) [PMID 35271311, 36931259]; WEE1 (BIND/IntAct) [PMID 15494311, 36931259]; WNK1 (IntAct/BioGRID) [PMID 20936779, 35271311, 36931259]; WNK2 (BioGRID) [PMID 35271311]; WNK4 (IntAct) [PMID 36931259]; WTAP (BioGRID) [PMID 35271311]; WWC1 (IntAct/BioGRID) [PMID 24366813, 35271311].
YWHAE interacts with WWC2 (IntAct/BioGRID) [PMID 35271311, 36931259]; WWP2 (IntAct/BioGRID) [PMID 25071155, 36931259]; WWTR1 (IntAct/BioGRID/HPRD) [PMID 11118213, 16099986, 18227151, 20936779, 21189257, 25961935 and 1 more]; XPO1 (BioGRID) [PMID 22863883, 23472066, 35831314]; YAF2 (BioGRID) [PMID 27684187]; YAP1 (IntAct/DIP/BioGRID) [PMID 24255178, 24366813, 25751139, 25796446, 26933062, 27684187 and 3 more]; YWHAB (IntAct/DIP/BioGRID/HPRD) [PMID 11912194, 12507503, 17085597, 17979178, 20936779, 24255178 and 9 more]; YWHAG (IntAct/DIP/BioGRID/HPRD) [PMID 12507503, 17085597, 17979178, 20936779, 21988832, 26184334 and 8 more]; YWHAH (IntAct/DIP/BioGRID/HPRD) [PMID 7615088, 17979178, 20936779, 22863883, 25751139, 26344197 and 8 more]; YWHAQ (IntAct/DIP/BioGRID) [PMID 17085597, 17979178, 20618440, 20936779, 21988832, 28514442 and 5 more]; YWHAZ (IntAct/BioGRID/HPRD) [PMID 11912194, 15364926, 16306228, 16376338, 16959763, 17979178 and 15 more]; ZBTB16 (IntAct) [PMID 36931259]; ZBTB21 (IntAct/BioGRID) [PMID 35271311, 36931259]; ZBTB33 (BioGRID) [PMID 35851744]; ZC3H18 (BioGRID) [PMID 29298432]; ZC3HC1 (BioGRID) [PMID 16260042]; ZFP36L1 (BioGRID) [PMID 35271311]; ZFP36L2 (IntAct/BioGRID) [PMID 17979178, 29449217, 35271311, 36931259]; ZNF106 (IntAct/BioGRID) [PMID 36931259]; ZNF146 (IntAct/BioGRID) [PMID 36931259]; ZNF395 (BioGRID) [PMID 33961781, 35271311]; ZNF598 (IntAct/BioGRID) [PMID 28685749, 35271311, 36931259]; ZNF629 (IntAct/BioGRID) [PMID 36931259]; ZNF638 (BioGRID) [PMID 35271311]; ZNF839 (IntAct/BioGRID) [PMID 20936779].
YWHAE interacts with ZPR1 (BIND/BioGRID) [PMID 15494311, 26344197]; ZRANB1 (BioGRID) [PMID 35944360]; ZRANB2 (BioGRID) [PMID 35831314]; ZYX (IntAct/BioGRID) [PMID 36931259].
YWHAE is in a complex with ACTB (CORUM) [PMID 17620012]; API5 (CORUM) [PMID 17620012]; BANF1 (CORUM) [PMID 17620012]; BCCIP (CORUM) [PMID 17620012]; BRAF (CORUM) [PMID 17097148, 17979178]; C1QBP (CORUM) [PMID 17620012]; CDC37 (CORUM) [PMID 14743216, 17620012]; CKB (CORUM) [PMID 17620012]; DDX39A (CORUM) [PMID 17620012]; EMD (CORUM) [PMID 17620012]; G3BP1 (CORUM) [PMID 17620012]; H1-1 (CORUM) [PMID 17620012]; HDGF (CORUM) [PMID 17620012]; HNRNPK (CORUM) [PMID 17620012]; HNRNPL (CORUM) [PMID 17620012]; HNRNPU (CORUM) [PMID 17620012]; HSF1 (CORUM) [PMID 15364926]; HSP90AA1 (CORUM) [PMID 14743216]; HSP90AB1 (CORUM) [PMID 14743216]; HSPA4 (CORUM) [PMID 14743216]; ILF3 (CORUM) [PMID 17620012]; IQGAP1 (CORUM) [PMID 17620012]; KSR1 (CORUM) [PMID 17979178]; LEMD3 (CORUM) [PMID 17620012]; LMNB1 (CORUM) [PMID 17620012].
YWHAE is in a complex with LSM2 (CORUM) [PMID 17620012]; LSM8 (CORUM) [PMID 17620012]; MAP2K1 (CORUM) [PMID 17979178]; MAP2K2 (CORUM) [PMID 17979178]; MAP2K5 (CORUM) [PMID 14743216]; MAP3K3 (CORUM) [PMID 14743216]; MARK2 (CORUM) [PMID 14743216]; NMI (CORUM) [PMID 17620012]; PDCD4 (CORUM) [PMID 17620012]; PDRG1 (CORUM) [PMID 14743216]; PFDN2 (CORUM) [PMID 14743216]; RAF1 (CORUM) [PMID 17097148, 17979178]; RBL2 (CORUM) [PMID 17620012]; SAP130 (CORUM) [PMID 17620012]; SNRPD1 (CORUM) [PMID 17620012]; SSB (CORUM) [PMID 17620012]; THRA (CORUM) [PMID 17620012]; TRAF7 (CORUM) [PMID 14743216]; YWHAB (CORUM) [PMID 14743216, 17620012]; YWHAG (CORUM) [PMID 14743216]; YWHAH (CORUM) [PMID 14743216]; YWHAQ (CORUM) [PMID 14743216, 17620012]; YWHAZ (CORUM) [PMID 14743216]; ZRANB2 (CORUM) [PMID 17620012].